Disease: thrombophilia, X-linked, due to factor 9 defect
Species: Homo sapiens
Database: GenCC gene-disease validity submissions
Identifier: MONDO:0010432

Genes (1):
- F9 (coagulation factor IX): limited (x-linked, ClinGen) PMID:19846852 PMID:32079698; strong (x-linked, PanelApp Australia) PMID:19846852 PMID:32079698; limited (unknown, Natera)
